ZNF627 (zinc finger protein 627)
Homo sapiens, ChEA3 tissue library, hematopoietic

Content: genes co-expressed with the factor in samples of this tissue

Co-expressed genes (300):
RP11-271K11.6 RP11-354B3.1 FMO7P MRPL35P3 UGGT1 IWS1 AP3M1 PPP6R3 AC138517.5 AC026954.6 UBE2V1P5 RP4-798A17.5 RP11-142L4.2 CYCSP5 EIF4A2P2 RPS12P24 CPQ RPL23AP36 YARS1 RASGRP3 UCKL1 GAPDHP59 ZNF540 NEK3 RWDD3
HNRNPH2 ZC2HC1C MTCO2P33 WFDC1 RP11-807E13.3 RPL26P35 ZNF852 RP11-616M22.10 KLK11 TMEM86A SUMO1P2 NIPSNAP3A GID4 CYCSP24 BPIFB5P GSTM2P1 WDR26 RGPD8 EPHX2 IGHJ2P RPSAP57 MTND4P1 RP11-77P16.3 TXNP7 IGHVIII-82
TRDMT1 ALPI ZNF689 MTND4LP7 KLHL6 FECHP1 MTND3P23 ALPG RP4-778K6.1 SNRPGP3 NUDT6 PTDSS1 DDX18P5 MTND4P15 MTND4LP19 RP11-934B9.3 TRIM64 CPHL1P RP11-301M17.1 TYRO3P ECD NMNAT1 STAU2 DUX4L13 AC079199.2
AC126544.4 SRGAP2 MTND1P9 TRIM64B B3GLCT GSTM1 RP11-597G23.1 AC090958.5 RP11-482L11.1 RPL12P38 IGHJ3 JAM3 CCDC28A-AS1 TRIM62 ELF3 MEP1B NSUN3 CCT7P2 NDUFS1 AMY1B ZNF562 FBXO17 MRPS21P6 AMY1A LEKR1
LRRFIP1P1 P4HTM CNEP1R1 POT1 NAT9 GIN1 SEMA4C CIART DNM3 RP4-595K12.1 APOC1P1 PROX1 LRRC43 CRLS1 DENND2A CLN3 IL12RB1 MKRN9P RP11-611O2.3 RP11-159D12.5 RP11-301G21.1 KLF17 SPDYA ZNF487 RP1-169K13.3
SEH1L MPV17L RP1-172N19.4 SRSF10P1 TTPA RP11-438N5.2 AC008850.3 RP11-624D20.1 WDFY2 RPL37P10 FER1L4 ZNF345 MTHFD2P7 PPP1CB SHISAL2A RP11-275I14.2 GPR150 CHD2 SKA2 HSD17B13 FABP3P2 CTA-246H3.8 RP11-465B22.3 CHORDC1 RALGPS1
TFPT ERO1B TMEM217 FSAF1 RP11-824M15.3 RP5-961K14.2 CTNS FN3K TNNT2 RP11-396M11.1 MYH7B GS1-388B5.4 DOCK8-AS1 ADIPOR1P2 SNTN TMEM108 SCN1A MYL6P3 ZNF114 SLC52A1 LRRC40 PPM1D HMGB1P8 RDH13 REG1CP
TSC1 CYP3A43 RIMKLA ITIH1 HIF1A SCOC RP11-115D7.3 ABHD12B XXBAC-BPGBPG24O18.1 LDAH RP11-23F23.3 SGO1 SUGT1P3 ELMOD1 FAM162A ALG12 SRPX2 AAMDC NIM1K AMOTL1 RIOX2 DMBT1L1 CTD-2014B16.1 MEAK7 RPS6P20
NCDN ZNF19 MACROD2 SLC29A4P1 FUCA1P1 RP11-49K24.6 DNAAF6 DFFB ANKRD45 RPL7P42 GRAMD1B SDR16C6P RP11-730A19.5 CCDC167 AC009963.5 C2orf69 FBXO43 FFAR4 RP11-356M20.2 PCDHGA8 PLPP2 PCDHB9 KLHL5 ZNF674 CEP164P1
NAP1L6P RABGGTA HES2 WASHC2EP MZT1 MOGAT3 PSTK KB-1090H4.2 MYCBP PRELP NPAP1P3 DHX36 WTIP ASB7 RP1-223H12.5 TTC39A RP11-125H8.1 ACTR6 NOS2P3 AC016712.1 POLR2G BMP8A RFTN2 NDN SH2D3A
NELFA RP11-9J18.1 RP11-586D19.1 PIGR SEC23A RPL21P122 EIF3EP2 NR5A1 GS1-124K5.9 RP11-169L17.3 RP11-483K5.2 SYP KIR3DX1 A1BG RBM17P1 ZNF431 PTGIS CLCN2 TMEM243 CEP57L1P1 DISP2 TRPM3 PZP MRPL27 MARCHF3
PON2 MRPS21P3 SH3BGRL RP11-680E19.1 CTRC TCERG1L ZNF843 RP11-208P4.1 TMEM78 BNIP3P37 STMND1 CAGE1 RPSAP66 GSTM5P1 FAM89B SNAPC1 ELMOD3 CHD9 PANO1 FRG2 COX18 FAM3A ZNF658 RGS17 RPS24P13
